Organism: Homo sapiens
Source: Alliance of Genome Resources disease annotations
Evidence codes: IEP expression pattern

Associated genes (1):
- ABCB1 (ATP binding cassette subfamily B member 1): marker, IEP PMID:24590840

Disease: familial temporal lobe epilepsy 3
A temporal lobe epilepsy characterized by simple or complex partial seizures often accompanied by intense feelings of deja or altered awareness and that has material basis in variation in the chromosome region 4q13.2-q21.3.
Identifier: DOID:0060750
Synonyms: epilepsy, familial mesial temporal lobe; ETL3; FMTLE
Parent terms: is a autosomal dominant disease; is a temporal lobe epilepsy; is a Drug Resistant Epilepsy
